Organism: Danio rerio
Source: FishEnrichr library GO Biological Process 2018
Set type: genes annotated to a Gene Ontology biological process

Genes (12):
- chrd (chordin)
- dharma (dharma)
- dzip1 (DAZ interacting zinc finger protein 1)
- foxh1 (forkhead box H1)
- has2 (hyaluronan synthase 2)
- ndr2 (nodal-related 2)
- noto (notochord homeobox)
- shha (sonic hedgehog signaling molecule a)
- smad5 (SMAD family member 5)
- spaw (southpaw)
- tbx16 (T-box transcription factor 16)
- tbxta (T-box transcription factor Ta)

Set: regulation of BMP signaling pathway involved in heart jogging (GO:2000223)
